competitive fitness: decreased (part 3 of 27)
Saccharomyces cerevisiae S288C, Saccharomyces Genome Database phenotype annotations

The ability of a mutant strain to grow or survive under conditions of direct competition with wild type or other mutants.

Child terms with annotated genes: competitive fitness: decreased (ethanol) (1102); competitive fitness: decreased (nystatin) (126); competitive fitness: decreased (sodium chloride) (94); competitive fitness: decreased (galactose) (20); competitive fitness: decreased (glucitol) (15)

Genes whose perturbation gives this phenotype, continued:
- BET3: reduction of function, competitive growth, minimal medium, Relative fitness score: 0.952 PMID:18622397
- BET5 (TRAPP subunit BET5): reduction of function, competitive growth, minimal medium, Relative fitness score: 0.972 PMID:18622397
- BFA1: null, competitive growth, minimal medium, Relative fitness score: 0.959 PMID:18622397; null, homozygous diploid, competitive growth, glycerol medium (YPG) PMID:23103169; null, homozygous diploid, competitive growth, rich medium (YPD) w/6% ethanol (ETH) PMID:23103169
- BFR1: null, homozygous diploid, competitive growth, YPD, Relative fitness score: 0.921 PMID:15716499; null, homozygous diploid, competitive growth, YPD (16 h) PMID:16738548; null, homozygous diploid, competitive growth, YPD PMID:23103169; 4 more
- BGL2: null, competitive growth, minimal medium, Relative fitness score: 0.998 PMID:18622397; null, homozygous diploid, competitive growth, glycerol medium (YPG) PMID:23103169; null, homozygous diploid, competitive growth, rich medium (YPD) w/6% ethanol (ETH) PMID:23103169; 1 more
- BIK1 (Bik1p): null, homozygous diploid, competitive growth, YPD, Relative fitness score: 0.868 PMID:15716499; null, competitive growth, minimal medium, Relative fitness score: 0.96 PMID:18622397; null, homozygous diploid, competitive growth, YPD PMID:23103169; 4 more
- BIL1: null, competitive growth, minimal medium, Relative fitness score: 0.999 PMID:18622397
- BIM1: null, homozygous diploid, competitive growth, YPD, Relative fitness score: 0.876 PMID:15716499; null, homozygous diploid, competitive growth, YPD (16 h) PMID:16738548; null, competitive growth, minimal medium, Relative fitness score: 0.921 PMID:18622397; 1 more
- BIO2: null, competitive growth, minimal medium, Relative fitness score: 0.999 PMID:18622397
- BIO5: null, competitive growth, minimal medium, Relative fitness score: 0.999 PMID:18622397
- BIT2: null, homozygous diploid, competitive growth, synthetic oak exudate medium (OAK) PMID:23103169
- BLI1: null, competitive growth, minimal medium, Relative fitness score: 0.978 PMID:18622397
- BLM10: null, competitive growth, minimal medium, Relative fitness score: 0.909 PMID:18622397; null, homozygous diploid, competitive growth, synthetic complete medium (SC) PMID:23103169
- BLS1: null, competitive growth, minimal medium, Relative fitness score: 0.976 PMID:18622397; null, homozygous diploid, competitive growth, synthetic oak exudate medium (OAK) PMID:23103169; null, homozygous diploid, competitive growth, conditions that mimic Phase II of a batch fermentation (equi PMID:24040173
- BMH1: null, systematic mutation set, synthetic medium (synthetic complete - trp medium) PMID:12140549; null, competitive growth, minimal medium, Relative fitness score: 0.968 PMID:18622397; null, homozygous diploid, competitive growth, YPD PMID:23103169; 4 more
- BMH2: null, homozygous diploid, competitive growth, glycerol medium (YPG) PMID:23103169
- BMT2: null, competitive growth, minimal medium, Relative fitness score: 0.964 PMID:18622397
- BMT5: null, competitive growth, minimal medium, Relative fitness score: 0.998 PMID:18622397
- BMT6: null, homozygous diploid, competitive growth, synthetic oak exudate medium (OAK) PMID:23103169
- BNA1: null, competitive growth, minimal medium, Relative fitness score: 0.998 PMID:18622397
- BNA2: null, competitive growth, minimal medium, Relative fitness score: 0.966 PMID:18622397
- BNA4 (kynurenine 3-monooxygenase): null, competitive growth, minimal medium, Relative fitness score: 0.948 PMID:18622397; null, homozygous diploid, competitive growth, synthetic complete medium (SC) PMID:23103169
- BNA5: null, systematic mutation set, synthetic complete medium (SC) PMID:12140549
- BNA6: null, competitive growth, minimal medium, Relative fitness score: 0.994 PMID:18622397; null, homozygous diploid, competitive growth, glycerol medium (YPG) PMID:23103169; null, homozygous diploid, competitive growth, synthetic oak exudate medium (OAK) PMID:23103169
- BNI1: null, homozygous diploid, competitive growth, YPD, Relative fitness score: 0.937 PMID:15716499; null, homozygous diploid, competitive growth, YPD (16 h) PMID:16738548; null, competitive growth, minimal medium, Relative fitness score: 0.9 PMID:18622397; 5 more
- BNI4 (Bni4p): null, competitive growth, minimal medium, Relative fitness score: 0.959 PMID:18622397; overexpression, competitive growth, decreased abundance within the barFLEX overexpression collection arrayed after 20 generations of poo PMID:23050238; null, homozygous diploid, competitive growth, glycerol medium (YPG) PMID:23103169; 3 more
- BNI5: null, competitive growth, minimal medium, Relative fitness score: 0.984 PMID:18622397
- BOI1: null, competitive growth, minimal medium, Relative fitness score: 0.993 PMID:18622397
- BOI2: null, competitive growth, minimal medium, Relative fitness score: 0.991 PMID:18622397; null, homozygous diploid, competitive growth, glycerol medium (YPG) PMID:23103169
- BOL2: null, homozygous diploid, competitive growth, rich medium (YPD) w/6% ethanol (ETH) PMID:23103169
- BOL3: null, competitive growth, minimal medium, Relative fitness score: 0.992 PMID:18622397; null, homozygous diploid, competitive growth, glycerol medium (YPG) PMID:23103169; null, homozygous diploid, competitive growth, rich medium (YPD) w/6% ethanol (ETH) PMID:23103169; 1 more
- BOP2 (Bop2p): null, systematic mutation set, alkaline conditions (pH 8) PMID:12140549; null, competitive growth, minimal medium, Relative fitness score: 0.999 PMID:18622397
- BOP3: overexpression, competitive growth, decreased abundance within the barFLEX overexpression collection arrayed after 20 generations of poo PMID:23050238
- BOS1: reduction of function, competitive growth, minimal medium, Relative fitness score: 0.988 PMID:18622397
- BPH1: null, competitive growth, minimal medium, Relative fitness score: 0.977 PMID:18622397; null, homozygous diploid, competitive growth, synthetic oak exudate medium (OAK) PMID:23103169
- BPT1: null, homozygous diploid, competitive growth, glycerol medium (YPG) PMID:23103169; null, homozygous diploid, competitive growth, synthetic complete medium (SC) PMID:23103169; null, homozygous diploid, competitive growth, synthetic oak exudate medium (OAK) PMID:23103169
- BRE1: null, systematic mutation set, alkaline conditions (pH 8) PMID:12140549; null, homozygous diploid, competitive growth, YPD, Relative fitness score: 0.95 PMID:15716499; null, competitive growth, minimal medium, Relative fitness score: 0.828 PMID:18622397; 5 more
- BRE2: null, systematic mutation set, alkaline conditions (pH 8) PMID:12140549; null, competitive growth, minimal medium, Relative fitness score: 0.957 PMID:18622397; null, homozygous diploid, competitive growth, YPD PMID:23103169; 4 more
- BRE4: null, competitive growth, minimal medium, Relative fitness score: 0.997 PMID:18622397
- BRE5: null, systematic mutation set, alkaline conditions (pH 8) PMID:12140549; null, competitive growth, minimal medium, Relative fitness score: 0.849 PMID:18622397; null, homozygous diploid, competitive growth, YPD PMID:23103169; 2 more
- BRL1: reduction of function, competitive growth, minimal medium, Relative fitness score: 0.998 PMID:18622397
- BRN1: overexpression, competitive growth, decreased abundance within the barFLEX overexpression collection arrayed after 20 generations of poo PMID:23050238
- BRO1: null, systematic mutation set, synthetic medium (minimal +his/leu/ura medium) PMID:12140549; null, homozygous diploid, competitive growth, YPD PMID:23103169; null, homozygous diploid, competitive growth, glycerol medium (YPG) PMID:23103169; 3 more
- BRP1: null, systematic mutation set, alkaline conditions (pH 8) PMID:12140549; null, systematic mutation set, synthetic medium (minimal +his/leu/ura medium) PMID:12140549; null, competitive growth, minimal medium, Relative fitness score: 0.718 PMID:18622397; 6 more
- BRR1: null, homozygous diploid, competitive growth, YPD, Relative fitness score: 0.861 PMID:15716499; null, homozygous diploid, competitive growth, YPD (16 h) PMID:16738548; null, competitive growth, minimal medium, Relative fitness score: 0.856 PMID:18622397
- BRX1: reduction of function, competitive growth, minimal medium, Relative fitness score: 0.919 PMID:18622397
- BSC1: null, homozygous diploid, competitive growth, synthetic oak exudate medium (OAK) PMID:23103169
- BSC6: null, competitive growth, minimal medium, Relative fitness score: 0.971 PMID:18622397
- BSD2: null, systematic mutation set, alkaline conditions (pH 8) PMID:12140549; null, competitive growth, minimal medium, Relative fitness score: 0.994 PMID:18622397; null, homozygous diploid, competitive growth, YPD PMID:23103169; 3 more
- BSP1: null, competitive growth, minimal medium, Relative fitness score: 0.998 PMID:18622397
- BST1: null, homozygous diploid, competitive growth, YPD, Relative fitness score: 0.886 PMID:15716499; null, homozygous diploid, competitive growth, YPD (16 h) PMID:16738548; null, competitive growth, minimal medium, Relative fitness score: 0.935 PMID:18622397; 5 more
- BTN2 (Btn2p): null, competitive growth, minimal medium, Relative fitness score: 0.996 PMID:18622397
- BTS1: null, homozygous diploid, competitive growth, YPD, Relative fitness score: 0.903 PMID:15716499; null, homozygous diploid, competitive growth, YPD PMID:23103169; null, homozygous diploid, competitive growth, glycerol medium (YPG) PMID:23103169; 3 more
- BTT1: null, competitive growth, minimal medium, Relative fitness score: 0.996 PMID:18622397
- BUB1: null, competitive growth, minimal medium, Relative fitness score: 0.778 PMID:18622397
- BUB2: null, competitive growth, minimal medium, Relative fitness score: 0.995 PMID:18622397; null, homozygous diploid, competitive growth, glycerol medium (YPG) PMID:23103169; null, homozygous diploid, competitive growth, rich medium (YPD) w/6% ethanol (ETH) PMID:23103169
- BUB3: null, homozygous diploid, competitive growth, YPD, Relative fitness score: 0.896 PMID:15716499; null, competitive growth, minimal medium, Relative fitness score: 0.793 PMID:18622397; null, homozygous diploid, competitive growth, conditions that mimic Phase I of a batch fermentation (equiv PMID:24040173
- BUD13: null, competitive growth, minimal medium, Relative fitness score: 0.794 PMID:18622397
- BUD14: null, competitive growth, minimal medium, Relative fitness score: 0.892 PMID:18622397; null, homozygous diploid, competitive growth, glycerol medium (YPG) PMID:23103169; null, homozygous diploid, competitive growth, rich medium (YPD) w/6% ethanol (ETH) PMID:23103169
- BUD16: null, homozygous diploid, competitive growth, YPD, Relative fitness score: 0.807 PMID:15716499; null, homozygous diploid, competitive growth, YPD PMID:23103169; null, homozygous diploid, competitive growth, glycerol medium (YPG) PMID:23103169; 3 more
- BUD17: null, homozygous diploid, competitive growth, synthetic complete medium (SC) PMID:23103169
- BUD19: null, homozygous diploid, competitive growth, YPD, Relative fitness score: 0.805 PMID:15716499; null, competitive growth, minimal medium, Relative fitness score: 0.994 PMID:18622397; null, homozygous diploid, competitive growth, YPD PMID:23103169; 4 more
- BUD2: null, homozygous diploid, competitive growth, synthetic oak exudate medium (OAK) PMID:23103169
- BUD20: null, homozygous diploid, competitive growth, YPD, Relative fitness score: 0.907 PMID:15716499; null, homozygous diploid, competitive growth, YPD PMID:23103169; null, homozygous diploid, competitive growth, glycerol medium (YPG) PMID:23103169; 3 more
- BUD21: null, homozygous diploid, competitive growth, YPD, Relative fitness score: 0.849 PMID:15716499; null, homozygous diploid, competitive growth, YPD (16 h) PMID:16738548; null, competitive growth, minimal medium, Relative fitness score: 0.929 PMID:18622397; 4 more
- BUD22: null, homozygous diploid, competitive growth, YPD PMID:23103169; null, homozygous diploid, competitive growth, rich medium (YPD) w/6% ethanol (ETH) PMID:23103169; null, homozygous diploid, competitive growth, synthetic complete medium (SC) PMID:23103169
- BUD23: null, homozygous diploid, competitive growth, YPD, Relative fitness score: 0.921 PMID:15716499; null, homozygous diploid, competitive growth, YPD PMID:23103169; null, homozygous diploid, competitive growth, glycerol medium (YPG) PMID:23103169; 3 more
- BUD25: null, homozygous diploid, competitive growth, YPD, Relative fitness score: 0.851 PMID:15716499; null, homozygous diploid, competitive growth, YPD PMID:23103169; null, homozygous diploid, competitive growth, glycerol medium (YPG) PMID:23103169; 3 more
- BUD26: null, homozygous diploid, competitive growth, YPD, Relative fitness score: 0.798 PMID:15716499; null, competitive growth, minimal medium, Relative fitness score: 0.983 PMID:18622397; null, homozygous diploid, competitive growth, YPD PMID:23103169; 3 more
- BUD27: null, homozygous diploid, competitive growth, YPD, Relative fitness score: 0.878 PMID:15716499; null, competitive growth, minimal medium, Relative fitness score: 0.708 PMID:18622397
- BUD28: null, homozygous diploid, competitive growth, YPD, Relative fitness score: 0.887 PMID:15716499; null, competitive growth, minimal medium, Relative fitness score: 0.938 PMID:18622397; null, homozygous diploid, competitive growth, YPD PMID:23103169; 4 more
- BUD3: null, competitive growth, minimal medium, Relative fitness score: 0.949 PMID:18622397
- BUD30: null, homozygous diploid, competitive growth, YPD, Relative fitness score: 0.88 PMID:15716499; null, homozygous diploid, competitive growth, YPD PMID:23103169; null, homozygous diploid, competitive growth, glycerol medium (YPG) PMID:23103169; 3 more
- BUD31: null, homozygous diploid, competitive growth, YPD, Relative fitness score: 0.809 PMID:15716499; null, competitive growth, minimal medium PMID:18622397; null, homozygous diploid, competitive growth, YPD PMID:23103169; 4 more
- BUD32 (serine/threonine protein kinase BUD32): null, homozygous diploid, competitive growth, YPD, Relative fitness score: 0.917 PMID:15716499; null, homozygous diploid, competitive growth, YPD PMID:23103169; null, homozygous diploid, competitive growth, glycerol medium (YPG) PMID:23103169; 3 more
- BUD4: null, competitive growth, minimal medium, Relative fitness score: 0.994 PMID:18622397
- BUD6: null, competitive growth, minimal medium, Relative fitness score: 0.937 PMID:18622397; null, homozygous diploid, competitive growth, glycerol medium (YPG) PMID:23103169; null, homozygous diploid, competitive growth, rich medium (YPD) w/6% ethanol (ETH) PMID:23103169; 1 more
- BUD9: null, systematic mutation set, synthetic complete medium (SC) PMID:12140549; null, systematic mutation set, synthetic medium (synthetic complete - thr medium) PMID:12140549
- BUG1: null, competitive growth, minimal medium, Relative fitness score: 0.993 PMID:18622397; null, homozygous diploid, competitive growth, rich medium (YPD) w/6% ethanol (ETH) PMID:23103169
- BUL1: null, homozygous diploid, competitive growth, YPD, Relative fitness score: 0.976 PMID:15716499; null, homozygous diploid, competitive growth, YPD (16 h) PMID:16738548; null, competitive growth, minimal medium, Relative fitness score: 0.891 PMID:18622397; 4 more
- BUL2: null, competitive growth, minimal medium, Relative fitness score: 0.99 PMID:18622397; null, homozygous diploid, competitive growth, synthetic complete medium (SC) PMID:23103169
- BUR2: null, homozygous diploid, competitive growth, YPD, Relative fitness score: 0.945 PMID:15716499; null, homozygous diploid, competitive growth, YPD PMID:23103169; null, homozygous diploid, competitive growth, glycerol medium (YPG) PMID:23103169; 3 more
- BXI1 (Bxi1p): null, competitive growth, minimal medium, Relative fitness score: 0.982 PMID:18622397
- CAB1: reduction of function, competitive growth, minimal medium, Relative fitness score: 0.964 PMID:18622397
- CAC2: null, homozygous diploid, competitive growth, YPD, Relative fitness score: 0.96 PMID:15716499; null, competitive growth, minimal medium, Relative fitness score: 0.882 PMID:18622397; null, homozygous diploid, competitive growth, YPD PMID:23103169; 2 more
- CAF120 (Caf120p): null, competitive growth, minimal medium, Relative fitness score: 0.983 PMID:18622397
- CAF130: null, competitive growth, minimal medium, Relative fitness score: 0.963 PMID:18622397; null, homozygous diploid, competitive growth, YPD PMID:23103169; null, homozygous diploid, competitive growth, synthetic complete medium (SC) PMID:23103169; 1 more
- CAF16: null, competitive growth, minimal medium, Relative fitness score: 0.989 PMID:18622397; null, homozygous diploid, competitive growth, rich medium (YPD) w/6% ethanol (ETH) PMID:23103169
- CAF20: null, competitive growth, minimal medium, Relative fitness score: 0.988 PMID:18622397; null, homozygous diploid, competitive growth, glycerol medium (YPG) PMID:23103169
- CAF4: null, systematic mutation set, synthetic complete medium (SC) PMID:12140549; null, competitive growth, minimal medium, Relative fitness score: 0.985 PMID:18622397
- CAF40: null, competitive growth, minimal medium, Relative fitness score: 0.951 PMID:18622397; null, homozygous diploid, competitive growth, synthetic oak exudate medium (OAK) PMID:23103169
- CAJ1: null, competitive growth, minimal medium, Relative fitness score: 0.975 PMID:18622397; null, homozygous diploid, competitive growth, synthetic complete medium (SC) PMID:23103169; null, homozygous diploid, competitive growth, synthetic oak exudate medium (OAK) PMID:23103169
- CAL4: null, competitive growth, minimal medium, Relative fitness score: 0.978 PMID:18622397; null, homozygous diploid, competitive growth, synthetic complete medium (SC) PMID:23103169
- CAM1: null, competitive growth, minimal medium, Relative fitness score: 0.988 PMID:18622397
- CAN1 (arginine permease CAN1): null, homozygous diploid, competitive growth, synthetic complete medium (SC) PMID:23103169
- CAP1: null, homozygous diploid, competitive growth, YPD, Relative fitness score: 0.955 PMID:15716499; null, homozygous diploid, competitive growth, YPD (16 h) PMID:16738548; null, competitive growth, minimal medium, Relative fitness score: 0.984 PMID:18622397; 2 more
- CAP2: null, homozygous diploid, competitive growth, YPD, Relative fitness score: 0.96 PMID:15716499; null, competitive growth, minimal medium, Relative fitness score: 0.984 PMID:18622397
- CAR1: null, homozygous diploid, competitive growth, glycerol medium (YPG) PMID:23103169; null, homozygous diploid, competitive growth, synthetic oak exudate medium (OAK) PMID:23103169
- CAR2: null, homozygous diploid, competitive growth, glycerol medium (YPG) PMID:23103169
- CAT5: null, homozygous diploid, competitive growth, YPD, Relative fitness score: 0.958 PMID:15716499; null, competitive growth, minimal medium, Relative fitness score: 0.923 PMID:18622397; null, homozygous diploid, competitive growth, YPD PMID:23103169; 3 more
- CAT8: null, homozygous diploid, competitive growth, glycerol medium (YPG) PMID:23103169
- CAX4: null, homozygous diploid, competitive growth, YPD, Relative fitness score: 0.926 PMID:15716499
- CBC2: null, homozygous diploid, competitive growth, YPD, Relative fitness score: 0.852 PMID:15716499; null, homozygous diploid, competitive growth, YPD (16 h) PMID:16738548; null, competitive growth, minimal medium, Relative fitness score: 0.754 PMID:18622397; 5 more
- CBF1: null, systematic mutation set, alkaline conditions (pH 8) PMID:12140549; null, systematic mutation set, synthetic medium (minimal +his/leu/ura medium) PMID:12140549; null, homozygous diploid, competitive growth, YPD, Relative fitness score: 0.903 PMID:15716499; 6 more
- CBF2: overexpression, competitive growth, decreased abundance within the barFLEX overexpression collection arrayed after 20 generations of poo PMID:23050238
- CBF5: reduction of function, competitive growth, minimal medium, Relative fitness score: 0.973 PMID:18622397
- CBK1: reduction of function, competitive growth, minimal medium, Relative fitness score: 0.999 PMID:18622397
- CBP1: null, homozygous diploid, competitive growth, YPD PMID:23103169; null, homozygous diploid, competitive growth, glycerol medium (YPG) PMID:23103169; null, homozygous diploid, competitive growth, rich medium (YPD) w/6% ethanol (ETH) PMID:23103169; 1 more
- CBP2: null, homozygous diploid, competitive growth, YPD PMID:23103169; null, homozygous diploid, competitive growth, glycerol medium (YPG) PMID:23103169; null, homozygous diploid, competitive growth, rich medium (YPD) w/6% ethanol (ETH) PMID:23103169; 1 more
- CBP3: null, homozygous diploid, competitive growth, glycerol medium (YPG) PMID:23103169; null, homozygous diploid, competitive growth, rich medium (YPD) w/6% ethanol (ETH) PMID:23103169; null, homozygous diploid, competitive growth, synthetic complete medium (SC) PMID:23103169; 1 more
- CBP4: null, competitive growth, minimal medium, Relative fitness score: 0.966 PMID:18622397; null, homozygous diploid, competitive growth, YPD PMID:23103169; null, homozygous diploid, competitive growth, glycerol medium (YPG) PMID:23103169; 2 more
- CBP6: null, homozygous diploid, competitive growth, synthetic complete medium (SC) PMID:23103169
- CBR1: null, competitive growth, minimal medium, Relative fitness score: 0.984 PMID:18622397
- CBS1: null, homozygous diploid, competitive growth, YPD, Relative fitness score: 0.923 PMID:15716499; null, homozygous diploid, competitive growth, YPD PMID:23103169; null, homozygous diploid, competitive growth, glycerol medium (YPG) PMID:23103169; 2 more
- CBS2: null, homozygous diploid, competitive growth, YPD, Relative fitness score: 0.952 PMID:15716499; null, homozygous diploid, competitive growth, YPD PMID:23103169; null, homozygous diploid, competitive growth, glycerol medium (YPG) PMID:23103169; 2 more
- CBT1: null, homozygous diploid, competitive growth, YPD PMID:23103169; null, homozygous diploid, competitive growth, glycerol medium (YPG) PMID:23103169; null, homozygous diploid, competitive growth, rich medium (YPD) w/6% ethanol (ETH) PMID:23103169; 1 more
- CCC1: null, competitive growth, minimal medium, Relative fitness score: 0.996 PMID:18622397; overexpression, competitive growth, decreased abundance within the barFLEX overexpression collection arrayed after 20 generations of poo PMID:23050238; null, homozygous diploid, competitive growth, synthetic oak exudate medium (OAK) PMID:23103169
- CCC2: null, systematic mutation set, alkaline conditions (pH 8) PMID:12140549; null, systematic mutation set, synthetic medium (minimal +his/leu/ura medium) PMID:12140549; null, competitive growth, minimal medium, Relative fitness score: 0.853 PMID:18622397
- CCE1: null, homozygous diploid, competitive growth, rich medium (YPD) w/6% ethanol (ETH) PMID:23103169; null, homozygous diploid, competitive growth, synthetic complete medium (SC) PMID:23103169
- CCH1: null, competitive growth, minimal medium, Relative fitness score: 0.994 PMID:18622397; null, homozygous diploid, competitive growth, synthetic complete medium (SC) PMID:23103169; null, homozygous diploid, competitive growth, synthetic oak exudate medium (OAK) PMID:23103169
- CCM1 (Ccm1p): null, homozygous diploid, competitive growth, YPD, Relative fitness score: 0.856 PMID:15716499; null, homozygous diploid, competitive growth, YPD (16 h) PMID:16738548; null, homozygous diploid, competitive growth, YPD PMID:23103169; 3 more
- CCR4: null, homozygous diploid, competitive growth, YPD, Relative fitness score: 0.92 PMID:15716499; null, homozygous diploid, competitive growth, YPD (16 h) PMID:16738548; null, homozygous diploid, competitive growth, YPD PMID:23103169; 4 more
- CCS1: null, systematic mutation set, alkaline conditions (pH 8) PMID:12140549; null, homozygous diploid, competitive growth, YPD, Relative fitness score: 0.908 PMID:15716499; null, homozygous diploid, competitive growth, YPD (16 h) PMID:16738548
- CCT2: null, heterozygous diploid, competitive growth, YPD, Relative fitness score: 0.887 PMID:15716499; reduction of function, competitive growth, minimal medium, Relative fitness score: 0.956 PMID:18622397
- CCT3: null, heterozygous diploid, competitive growth, YPD, Relative fitness score: 0.93 PMID:15716499
- CCT4: null, heterozygous diploid, competitive growth, YPD, Relative fitness score: 0.942 PMID:15716499; reduction of function, competitive growth, minimal medium, Relative fitness score: 0.716 PMID:18622397
- CCT5: null, heterozygous diploid, competitive growth, YPD, Relative fitness score: 0.957 PMID:15716499
- CCT6: null, heterozygous diploid, competitive growth, YPD, Relative fitness score: 0.951 PMID:15716499
- CCT7: null, heterozygous diploid, competitive growth, YPD, Relative fitness score: 0.881 PMID:15716499
- CCT8: reduction of function, competitive growth, minimal medium, Relative fitness score: 0.983 PMID:18622397
- CCW12: null, homozygous diploid, competitive growth, YPD, Relative fitness score: 0.918 PMID:15716499; null, homozygous diploid, competitive growth, YPD (16 h) PMID:16738548; null, competitive growth, minimal medium, Relative fitness score: 0.901 PMID:18622397; 1 more
- CCW14: null, competitive growth, minimal medium, Relative fitness score: 0.985 PMID:18622397
- CCZ1: null, competitive growth, minimal medium, Relative fitness score: 0.801 PMID:18622397; null, homozygous diploid, competitive growth, YPD PMID:23103169; null, homozygous diploid, competitive growth, glycerol medium (YPG) PMID:23103169; 3 more
- CDA2 (chitin deacetylase CDA2): null, competitive growth, minimal medium, Relative fitness score: 0.979 PMID:18622397
- CDC10: null, homozygous diploid, competitive growth, YPD, Relative fitness score: 0.912 PMID:15716499; null, homozygous diploid, competitive growth, YPD (16 h) PMID:16738548
- CDC11: reduction of function, competitive growth, minimal medium, Relative fitness score: 0.989 PMID:18622397
- CDC123: reduction of function, competitive growth, minimal medium, Relative fitness score: 0.991 PMID:18622397
- CDC15: reduction of function, competitive growth, minimal medium, Relative fitness score: 0.945 PMID:18622397
- CDC16: reduction of function, competitive growth, minimal medium, Relative fitness score: 0.993 PMID:18622397
- CDC19: reduction of function, competitive growth, minimal medium, Relative fitness score: 0.986 PMID:18622397
- CDC20: reduction of function, competitive growth, minimal medium, Relative fitness score: 0.998 PMID:18622397
- CDC21: reduction of function, competitive growth, minimal medium, Relative fitness score: 0.997 PMID:18622397
- CDC24: reduction of function, competitive growth, minimal medium, Relative fitness score: 0.995 PMID:18622397
- CDC25: reduction of function, competitive growth, minimal medium, Relative fitness score: 0.989 PMID:18622397
- CDC26: null, homozygous diploid, competitive growth, YPD PMID:23103169; null, homozygous diploid, competitive growth, rich medium (YPD) w/6% ethanol (ETH) PMID:23103169; null, homozygous diploid, competitive growth, synthetic complete medium (SC) PMID:23103169; 1 more
- CDC27: reduction of function, competitive growth, minimal medium, Relative fitness score: 0.994 PMID:18622397
- CDC3: reduction of function, competitive growth, minimal medium, Relative fitness score: 0.989 PMID:18622397
- CDC31: reduction of function, competitive growth, minimal medium, Relative fitness score: 0.998 PMID:18622397
- CDC33: reduction of function, competitive growth, minimal medium, Relative fitness score: 0.904 PMID:18622397
- CDC36: reduction of function, competitive growth, minimal medium, Relative fitness score: 0.955 PMID:18622397
- CDC4: reduction of function, competitive growth, minimal medium, Relative fitness score: 0.997 PMID:18622397
- CDC42: reduction of function, competitive growth, minimal medium, Relative fitness score: 0.782 PMID:18622397; overexpression, competitive growth, decreased abundance within the barFLEX overexpression collection arrayed after 20 generations of poo PMID:23050238
- CDC5: reduction of function, competitive growth, minimal medium, Relative fitness score: 0.998 PMID:18622397; overexpression, competitive growth, decreased abundance within the barFLEX overexpression collection arrayed after 20 generations of poo PMID:23050238
- CDC50: null, systematic mutation set, alkaline conditions (pH 8) PMID:12140549; null, homozygous diploid, competitive growth, YPD, Relative fitness score: 0.961 PMID:15716499; null, homozygous diploid, competitive growth, YPD PMID:23103169; 3 more
- CDC6: reduction of function, competitive growth, minimal medium, Relative fitness score: 0.999 PMID:18622397; overexpression, competitive growth, decreased abundance within the barFLEX overexpression collection arrayed after 20 generations of poo PMID:23050238
- CDC73: null, systematic mutation set, alkaline conditions (pH 8) PMID:12140549; null, homozygous diploid, competitive growth, YPD, Relative fitness score: 0.919 PMID:15716499; null, homozygous diploid, competitive growth, YPD (16 h) PMID:16738548; 6 more
- CDH1: null, homozygous diploid, competitive growth, YPD, Relative fitness score: 0.956 PMID:15716499; null, homozygous diploid, competitive growth, YPD (16 h) PMID:16738548; overexpression, competitive growth, decreased abundance within the barFLEX overexpression collection arrayed after 20 generations of poo PMID:23050238; 5 more
- CEF1: reduction of function, competitive growth, minimal medium, Relative fitness score: 0.993 PMID:18622397
- CEG1 (mRNA guanylyltransferase): reduction of function, competitive growth, minimal medium, Relative fitness score: 0.472 PMID:18622397
- CEM1: null, systematic mutation set, synthetic medium (synthetic complete - lys medium) PMID:12140549; null, homozygous diploid, competitive growth, YPD, Relative fitness score: 0.785 PMID:15716499; null, homozygous diploid, competitive growth, YPD (16 h) PMID:16738548; 1 more
- CEP3: reduction of function, competitive growth, minimal medium, Relative fitness score: 0.997 PMID:18622397
- CET1: reduction of function, competitive growth, minimal medium, Relative fitness score: 0.998 PMID:18622397
- CEX1: null, competitive growth, minimal medium, Relative fitness score: 0.97 PMID:18622397; overexpression, competitive growth, decreased abundance within the barFLEX overexpression collection arrayed after 20 generations of poo PMID:23050238
